Organism: Homo sapiens
Source: Harmonizome dataset PFOCR Pathway Figure Associations 2024
Set type: pathway
Association: protein-pathway associations extracted from figures in published literature
Measurement: association by literature curation

Genes (7):
BAD IKBKB MYC SKI SKP2 SRC WASL

Gene list: PMC3227097__F6
Network of core pathways that mediate commitment of cells to the division cycle (Pathway Figure Optical Character Recognition, )
Study: PMC3227097
Link: https://pfocr.wikipathways.org/figures/PMC3227097__F6.html
